ZBED3 (Homo sapiens): relations recorded in curated interaction databases

ZBED3 interacts with ACE2 (BioGRID) [PMID 37499664]; BMI1 (IntAct) [PMID 34316702]; ELAVL1 (BioGRID) [PMID 19322201]; HNF1A (BIND) [PMID 14988562]; HNF4A (BIND) [PMID 14988562]; NLRP7 (IntAct) [PMID 37148315]; NR3C1 (BioGRID) [PMID 31182584]; PRNP (BioGRID) [PMID 28900035]; TNIP2 (BioGRID) [PMID 27609421]; TOP3B (BioGRID) [PMID 35748872]; XPO1 (BioGRID) [PMID 26673895].